Cell type: Brush cell (Tuft cell), Intestine
Species: Homo sapiens
Database: CellMarker 2.0
Cell Ontology: CL:0002204
Papers: Atlas of the human intestine. The Journal of experimental medicine 2020 (PMID 31922531)
Tissue: Intestine
Condition: normal

Marker genes (1):
- DCLK1 (doublecortin like kinase 1): experiment (PMID 31922531)
